# negative regulation of transcription initiation-coupled chromatin remodeling

Organism: Rattus norvegicus
Source: Gene Ontology annotations
Aspect: biological process
Evidence codes: IEA electronic annotation; ISO sequence orthology

Any process that stops, prevents or reduces the frequency, rate or extent of transcription initiation-coupled chromatin remodeling.

Genes annotated directly (3):
- Kdm1a (lysine demethylase 1A): involved in, ISO
- Samd1 (sterile alpha motif domain containing 1): involved in, ISO
- L3mbtl3 (L3MBTL histone methyl-lysine binding protein 3): involved in, IEA; ISO

Identifier: GO:0160217
Parent terms: is a regulation of gene expression; is a negative regulation of chromatin organization
Regulates: negatively regulates transcription initiation-coupled chromatin remodeling
